# skeletal muscle myoblast

Organism: Danio rerio
Source: ZFIN single-gene phenotypes, by affected structure or process
Aspect: zebrafish anatomy

A myoblast that differentiates into skeletal muscle fibers.

Genes whose perturbation gives this phenotype (2):
- ddx27 (DEAD-box helicase 27): (cell population proliferation decreased occurrence) ddx27<zf3030/zf3030> ZDB-PUB-180711-10; (ribosomal RNA decreased amount) ddx27<zf3030/zf3030> ZDB-PUB-180711-10; (rRNA transcription decreased occurrence) ddx27<zf3030/zf3030> ZDB-PUB-180711-10; 2 more
- fxr1 (FMR1 autosomal homolog 1): (nucleus circular) WT + MO1-fxr1 ZDB-PUB-090807-7

Further genes annotated to more specific terms (11):
fhl1a lamc1 kirrel2 jam3b ripply1 rac1a plekho1b lamb1a mymk jam2a mymx

Identifier: ZFA:0009236
Synonyms: skeletal muscle myoblasts
Parent terms: is a myoblast
Child terms with annotated genes: skeletal muscle satellite cell (3); slow muscle myoblast (1); fast muscle myoblast (9)
